# increased susceptibility to type iv hypersensitivity reaction

Organism: Mus musculus (genes given as human orthologs)
Source: Harmonizome dataset MPO Gene-Phenotype Associations
Set type: phenotype
Association: gene-phenotype associations from phenotyping studies of knockout mice
Measurement: association by various assays depending on phenotype

greater likelihood of developing an antigen-elicited cellular immune reaction that results in tissue damage, but does not require Ab participation; the response is seen at the area of contact (Mammalian Phenotype Ontology, MP_0005617)

Genes (19):
- CCR1 (C-C motif chemokine receptor 1)
- CCR5 (C-C motif chemokine receptor 5)
- EIF2AK2 (eukaryotic translation initiation factor 2 alpha kinase 2)
- F11R (F11 receptor)
- FBN1 (fibrillin 1)
- FLG (filaggrin)
- FOXP3 (forkhead box P3)
- GPR34 (G protein-coupled receptor 34)
- IFNG (interferon gamma)
- IL10 (interleukin 10)
- IL20RB (interleukin 20 receptor subunit beta)
- IL27 (interleukin 27)
- MMP9 (matrix metallopeptidase 9)
- NLRP3 (NLR family pyrin domain containing 3)
- PLA2G2D (phospholipase A2 group IID)
- SSTR4 (somatostatin receptor 4)
- TRPM7 (transient receptor potential cation channel subfamily M member 7)
- TSC22D3 (TSC22 domain family member 3)
- VIPR2 (vasoactive intestinal peptide receptor 2)

Link: http://www.informatics.jax.org/searches/Phat.cgi?id=MP:0005617
